Pericyte Brain Mouse
Mus musculus, Enrichr library CellMarker 2024

Set type: marker genes of a cell type
Resource: http://bio-bigdata.hrbmu.edu.cn/CellMarker/

Genes (15):
Kcnj8 Cd248 Higd1b Des Notch3 Rgs5 Vcan Mcam Dlk1 Anpep Cspg4 Pdgfrb Snap25 Cald1 Vtn
